Organism: Homo sapiens
Source: ChEA3 tissue library, liver
Content: genes co-expressed with the factor in samples of this tissue

Co-expressed genes (300):
ZNF410, CSNK1A1P1, FBXO16, ORC3, MNAT1, LRIF1, CFAP20DC, C3orf85, SUGT1, ARMH4, C21orf91, ZNF717, IFT38, STX17, SMIM26, ZNF140, ZNF23, WDR89, CTB-20D2.1, OBI1, POT1, CWC15, LARP7, SMAD1, WRN,
RP11-195F19.5, LCORL, C3orf38, KCNIP2, RAD17, ZFY, OR2C3, NKAPP1, DPY19L4, CREB1, MRPL46, PARG, DPH5, CASP8AP2, INCA1, CNOT10, SMG1P6, ANG, TMEM209, PRPF18, ZNF583, PEX1, METTL15, ANKRD18EP, TANGO6,
RP11-434D12.1, PHB1P12, RP11-113D6.10, MTERF1, RP11-611O2.3, RP11-507K12.1, DFFBP1, MGAT2, TMF1, LRTM3, GPR61, AC092798.2, RRN3P2, ROCK1, XX-CR54.1, ANO5, ALG10, ERCC8, SUGT1P1, ZNF267, RP11-1036E20.7, RP11-206L10.8, TMEM260, NFATC3, METTL6,
LRRC7, RAB11FIP2, ZNF718, KIF27, ZNF518A, TEX21P, TPTE2P5, ZNF512, PRIM2, SLC30A5, PARGP1, EIF4ENIF1, GTF2IP7, ELOA, BMS1P2, CEP164P1, RP11-848P1.9, CDC40, ZNF221, SP140, PKD1L3, ULK4P2, RBAK-RBAKDN, EAF1, RP5-1021I20.4,
RP11-478C6.2, EEF1DP2, MRPS31P4, MED8, DNAJC27, AC023908.1, RP11-834C11.7, FDPSP3, AC092835.2, TSTD3P, TMEM258, AC093642.5, BMS1P4, AASDHPPT, RP11-286N22.8, FAM91A1, SUGT1P2, SRP54-AS1, PGA5, AC243587.1, HMGN2P5, RMP64, RP11-119J18.1, CCDC196, RP11-23J9.7,
RP3-465N24.5, INSL6, DPH3, HOXA1, AC004381.8, SAA2-SAA4, PPP1R2, OR8T1P, VIPR2, SCAMP1, LMOD2, SUGT1P3, FAM184A, TTC5, CDC14A, CTC-250P20.2, VPS11, RP11-100G15.12, LMLN, RP11-58C22.1, UBE2Q2P2, AC010547.9, SEPTIN7P6, BMS1P7, MRPS31P5,
RP11-98L12.2, FBXL13, AC009120.3, RP5-1065J22.4, TEX12, API5, RBBP4P2, APIP, ZNF573, PCBP2P1, FAM204A, OSGEPL1, AC005255.3, SEC22B, RP11-50E11.2, API5P2, ANKRD7, L3MBTL3, RP11-605P22.1, RP11-508N22.9, OR5AK2, GLUD1P3, ZFP90, CC2D2B, RP13-228J13.10,
TRGV3, NT5C1B, SMURF2P1, RPSAP41, RPL23AP81, ERICH6, RP5-1099D15.1, RP11-553K23.2, ADRB3, CCPG1, RP11-111F5.5, CSPG4P11, RP11-453E17.3, RP11-204M4.2, HNRNPCP2, RP11-643G16.4, RP11-307N16.6, RP11-382B18.5, HAPSTR1, SPTLC1P1, RP11-686G8.1, SPAAR, ZNF101P2, YTHDF3, RP11-815J4.6,
PSMB3P2, RP11-128B16.5, CTC-308K20.4, ZNF322, DCP1A, LINC00674, ASB15, AC130709.1, RP11-262H14.11, RPS21P4, AP002884.2, AC007228.8, GPN1, RP11-143H17.1, TRGV2, PTCHD3P1, OR2A1, FAM161B, ESRRAP2, AC010642.2, MIPEPP3, RP11-274B21.13, RP11-343C2.9, DEFB109D, AC018804.6,
GOLGA8M, STRIP1, RP4-777O23.3, RP11-464D20.2, ZP3RP, AC005779.2, SLC39A12, RPS10P16, KRTAP5-11, UBXN8, RP11-84A14.6, ZNF705EP, LA16C-306E5.2, ABCB1, TRIM26BP, ST13P5, IQCC, RPL23AP34, TYW3, AC000095.12, DHX57, RPL13AP6, SIRPB2, ZNF670, OR2A20P,
RP11-23J9.6, ANTXRLP1, NAB1, GNRHR, RP11-343C2.7, CEBPZ, BP-2171C21.2, RP5-937E21.8, GPR79P, RP11-73B2.6, RP11-369J21.13, CTD-2547E10.6, ANKRD20A17P, CTD-2666L21.1, AC007389.1, RP11-15B24.3, ZNF839P1, HNRNPA1P62, OFD1P6Y, RP11-403I13.4, CCDC179, RP11-381O7.3, ATE1OSP, AC213203.1, PGBD4P3,
ST3GAL1P1, RP4-614O4.11, DNM1P51, RP11-303G3.6, RP11-1221G12.2, GHRL, UBE2Q2P1, AC010091.1, H3-7, RP11-430A19.2, MRPL35P3, RP11-157L3.6, RP11-467J12.4, RP11-123K3.4, CTC-527H23.1, WASHC2FP, C3orf86P, RP11-407P15.1, HSPA14, RP11-346J10.2, CTD-2313N18.7, RP11-342A23.1, GS1-114I9.3, BMS1P21, RP3-454G6.2

Transcription factor: ZNF569 (zinc finger protein 569)
